Organism: Homo sapiens
Source: Enrichr library CellMarker Augmented 2021
Set type: marker genes of a cell type
Resource: http://biocc.hrbmu.edu.cn/CellMarker/

Genes (102):
ACAP1, ARHGAP30, ARHGAP9, BIN2, BLK, BTLA, CCR7, CD19, CD24, CD27, CD37, CD38, CD3E, CD48, CD52, CD53, CD79A, CD79B, CLEC17A, CORO1A, CXCR3, CYTIP, FCER2, FCRL3, HSH2D,
IGHA1, IGHA2, IGHD, IGHG1, IGHG2, IGHG3, IGHM, IGHV1-69-2, IGHV1OR15-1, IGHV3-21, IGHV3-23, IGHV3-33, IGHV3-7, IGHV4-34, IGHV4-59, IGHV5-51, IGHV5-78, IGKC, IGKV1-5, IGKV2-30, IGKV3-11, IGKV3-15, IGKV3-20, IGKV4-1, IGLC1,
IGLC2, IGLC3, IGLL5, IGLV1-44, IGLV1-47, IGLV2-14, IGLV3-1, IGLV3-21, IGLV6-57, IKZF1, IL2RG, ITGAL, ITGB7, JAML, JCHAIN, LCK, LTB, LY86, MAP4K1, MS4A1, MYO1G, MZB1, NAPSB, NCF1, NCF1B,
NCF1C, NCF4, NKG7, P2RY10, PAX5, PNOC, PTPN6, PTPRC, PTPRCAP, RASAL3, RHOH, S1PR4, SASH3, SELL, SIT1, SLAMF1, SLAMF6, SNX20, STAP1, TAGAP, TBC1D10C, TCL1A, TLR10, TMC8, TRAF3IP3,
VNN2, WAS

Set: Naive B cell:Blood
